# response to mitochondrial depolarisation

Organism: Homo sapiens
Source: Gene Ontology annotations
Aspect: biological process
Evidence codes: IDA direct assay; IEA electronic annotation; IGI genetic interaction; IMP mutant phenotype; ISS sequence or structural similarity

Any process that results in a change in state or activity of a cell (in terms of movement, secretion, enzyme production, gene expression, etc.) in response to the depolarization of one or more mitochondria.

Genes annotated directly (6):
- AMBRA1 (autophagy and beclin 1 regulator 1): involved in, IDA PMID:21753002; IGI with PINK1 PMID:25215947
- ATG13 (autophagy related 13): involved in, IEA
- ATG14 (autophagy related 14): involved in, IMP PMID:23878393
- BECN1 (beclin 1): involved in, IMP PMID:23878393
- GPS2 (G protein pathway suppressor 2): involved in, ISS; IEA
- SQSTM1 (sequestosome 1): involved in, IGI with UniProtKB:Q9JK66 PMID:20457763

Identifier: GO:0098780
Parent terms: is a cellular response to stress
